Gene list: hsa-miR-4446-5p
Species: Homo sapiens
Database: Harmonizome dataset TargetScan Predicted Nonconserved microRNA Targets
Link: http://www.targetscan.org/cgi-bin/targetscan/vert_70/targetscan.cgi?mirg=hsa-miR-4446-5p
Set type: microRNA
Association: target gene-microRNA associations predicted using nonconserved miRNA seed sequences
Measurement: association by computational motif search

Genes (727):
MAPK9 GPR37 DNAJB4 COG6 WRN SLC25A27 CDK7 UGT2B28 MRPS17 PTP4A1 KDM5D FAR2 SLC37A3 COQ2 ZNF658 RECQL TFDP3 POTEC BOD1 BUB3 KXD1 MTPAP EGR1 TSPAN8 UGT2B10
UGT2B4 CYP1A1 CSF2RB EBPL NCAPG2 NAV3 AK2 ABCA10 ARL1 MCOLN1 ITGA2 ADCY1 PTH1R CMBL SLC16A7 C1orf185 BBIP1 FCGR1A USP28 RASL10A ERGIC1 SOX4 TNFAIP6 YPEL4 ZNF793
RPL34 HMGN4 SEMA6A ASRGL1 ACOX1 TCHH GDF9 CYBB ZMYND11 DRC4 PRKG2 GSTM3 MAU2 SLC16A12 IRF2 MLLT11 DNAAF19 NR1H4 ENPP6 ZFAND1 ETFA LOC643802 GABRB1 CCDC40 NME9
CES2 ERBB3 CHCT1 MTCL1 TET2 ZFX UEVLD STIL HINT2 METTL13 ICE2 LOC100506422 CLEC14A KCTD9 A2ML1 PJA1 POTEA STARD13 ATP2B4 NUP58 LRPPRC SAR1B PLD5 NRAS NUDT1
GTF3C3 C9orf40 CDADC1 FBXL22 VSNL1 RCAN2 TBC1D24 IL12A NHLH2 SYT6 DPPA5 FAM120C RSPO3 CNOT11 DHRS12 C2CD2 BNC2 MCEMP1 RAB13 RMI1 LIG3 SFMBT2 ANAPC16 ARHGAP28 GIMAP1
PMP22 HSPH1 FBXO22 SHC1 FAM90A1 MACROH2A1 ZNF234 CCDC122 ZNF37A LRP6 LYZL2 PICALM NAPEPLD TMEM60 BMP6 DIXDC1 MEX3D CRACD RAB5A LYZL1 TMEM183BP TMEM183A CNST PSG1 UBA6
UBA2 KIF15 IMMP2L CERK MYOZ1 FAM90A7 PGGT1B RUNX2 CHRM2 C8orf34 SUMF1 NWD2 TENT5A PPL SPINK5 PRICKLE2 PAQR9 PLXNA4 EID1 RPA1 PURB VSX1 ZNF280D MYCT1 METTL8
MYADML2 MMP16 ELMOD1 TBC1D26 PTGER3 SKP2 TENT4B KIAA0232 ATP6V1C2 LOC100130451 IL17RB FAT3 MCTS1 NEXN DDX3Y ATP11C PHOX2B SOX14 SBSPON ZNF606 EIF2AK3 SPOP SFRP4 TEP1 MTCH2
IRAK1 RAB40B SOX6 CEACAM6 CLTC RNF125 CPEB1 NFE2L3 RAD54L LMO7 PTPRR SLC6A15 SLC5A3 DDAH2 TEX13B SMAD4 SCUBE3 TRMT5 PRKAR1A PDIA3 PDE7A GAPT ERICH6B CNTD1 RFXAP
SRPX2 CRHBP RPL36AL NEDD1 POU5F2 TLN2 CXCL14 NUP54 GJB7 SIX1 COL17A1 CIMIP6 MAGI1 ADGRF5 MME BARX2 C9orf152 EPB41L1 ANKS1B ARHGAP31 DLD FLVCR1 HDAC8 ATP2C1 OTULINL
COMMD9 GAB4 GTF2I PCTP UFL1 SLK C9orf57 ACACB TUSC2 PREPL MAN2A2 TXNRD1 SLC39A6 ADCK2 FAM241A BTN3A1 ADAM17 CC2D2A STAU2 PXK OTX1 SIRT5 ATP10B PRRG1 SEC61A2
DIAPH2 NYX HMX2 TARS3 SHE SERPINE2 BTLA AIF1 MBLAC2 SIRPB1 RNF169 ERV3-1 MAP1B LMAN1 TMEM237 ZNF831 RRS1 MACC1 COX5A ZNF268 NIPA2 RFX7 ARIH1 DDX6 SLC17A8
BCL2L2 EDRF1 PIK3C2A KRT2 ANKMY2 SNRNP48 GPN3 CALCRL DYNAP LIN9 ONECUT2 LRMDA TEDDM1 POGZ VPS54 ARHGEF37 SLCO2B1 NBR1 NKX3-1 TOR3A ELAVL2 WNT2 ERP44 KLF11 ARFGEF1
HECW1 APC STK36 TMX3 ABHD10 CIMIP2A CYP1B1 NAPG GHSR TRAT1 ERI2 ATOH7 PTPRD ZNF674 NR2C1 PLP1 PPIC GRIN2A ASPN ERMP1 OVGP1 CAPN7 DDX42 RINT1 DORIP1
ABL2 FAT4 MYH13 EPCAM KCNK13 CLEC2B NDRG2 SLC6A20 WDR82 SPOCK2 LRRIQ3 VASP UCHL5 MS4A7 CNTNAP3B CNKSR3 ZNF146 ABCD2 UBASH3B CCDC144A NCAPG RHEX SLC28A3 HECA BOC
PNMA8A PCDH7 ZNF558 GNAT1 RPS6KA5 BTN3A2 BTN3A3 IRGQ CACNA1E TRERF1 RTL8B HS2ST1 RPL36A LARS2 RAB10 ZNF331 RALYL CPNE8 TOX3 SPATS2 ECE2 HAVCR2 ZP4 ADCY2 FAM120AOS
NCOR1 FAM124B UPP1 EPHB1 RNF7 PTPDC1 LINC02915 ENOSF1 TMEM213 PDGFB PRAMEF8 PYGL ST6GALNAC2 DZIP3 B4GALNT2 ACTR3 COL5A1 SGK2 ZBTB12 FZD1 KCNE1 CD226 HNRNPUL1 FZD7 FAM161B
INTS6 SLC28A1 TMEM236 THRB ABCB11 PTGR3 PRKAB2 CT55 VEPH1 DENND4A KBTBD13 SALL2 ENOX2 ARAP2 COP1 PLEKHG4B FGF23 POLK TAT PAPOLG ENTPD7 SLC29A2 CTSC FCGR3B FXN
ENY2 POLR3G NPY1R TMEM64 SSR3 MASP1 PDE4D STIM2 PERP TTI2 CNTN3 RAB15 CHD1L AASDHPPT GLTPD2 ATF4 DR1 CEP78 KCNA4 HJV PARM1 GIGYF2 IL13RA1 PLD6 SLC25A12
HNRNPA2B1 MORN4 ACSL5 SRPK3 SRSF8 DLX3 GPR180 RUNX1 GGT7 SLC38A9 RCN1 KCNK10 RAB3GAP1 SNX18 SELENOT PTPRM PARD3B KCTD8 WDR76 KIF5B KLHL18 IL11 ENTHD1 SEC14L2 WWOX
ZMPSTE24 PAQR3 FGFR1 BHLHE22 XPA ESYT2 GPR19 BRD2 GAD1 RSL1D1 GRINA SNX3 MECOM SPTSSA HIC1 CEP120 FSHB APOL1 KCNK6 PLPPR4 EDIL3 GPR6 ALPK2 SERBP1 MID1
TRIM10 ZNF587B ZNF564 DNAJC10 SNAP47 ABCC10 ZNF845 SRP72 DLC1 NAIP C2CD5 DENND11 ST6GALNAC3 PARS2 BTBD1 PLEKHA5 IPO8 EN1 ADRA1A EMCN EMC8 HEBP2 PIKFYVE FN1 HCK
LUM NEK5 STX7 LIMS4 TNFAIP3 GATD3 UBQLN1 DHRS2 ABCA12 LIMS3 SDHD NFS1 DIDO1 DAZL RBFA UTP3 PHKB RAD54L2 FCGR3A KCNMA1 RHOB CEP44 TLX2 SLC30A6 USP27X
NUDT4 C18orf32 CRBN ZNF711 AQP11 GABBR2 WDR91 DHRS9 USP14 G3BP2 ODR4 HCN1 TMCO4 ARHGAP6 BTC PRDX2 ABCC9 RUFY3 CCP110 FAM13C YTHDC2 BPY2C SEPTIN8 EAF2 IGFBP1
KCTD15 DLX6 TMEM52B KLHL42 ZNF599 NCK2 BPY2B SPCS3 DIPK2B GLIS3 USP49 PWWP3B CLSPN BPY2 SRSF12 CDC42 TYRP1 GOLGA5 PRAMEF1 ACTRT3 AEBP2 PTGFR FPR3 LIMD1 HCAR3
FAHD1 ACVR2A CHRNA9 ITCH SPRN SLC1A1 MRPL35 HLTF C6orf141 NRP2 HTR1F CAMK2D CSRNP2 ZSCAN12 GPN1 C3orf62 ACE2 TRIM31 AQP10 MAN2B2 RPL17-C18orf32 IL23A TMEM79 LINC02872 GPATCH8
MYRIP IGF2BP1 ANGPT1 ZNF25 LRIT2 AARS2 CHRNA10 TMEM218 WSB1 MNS1 PLEKHG7 OXCT1 ZNF343 CD300E XCL1 IFNAR1 ZNF648 CCR7 C1QTNF9 MINAR1 PTPN7 SLC39A1 CLN8 NDUFAF4 ILDR2
TXNDC5 NYNRIN ANTXR2 IKBIP ELF4 SMOC1 PLEKHG6 TMEM106B ZBTB7C PDE4B CYREN DHX58 MED24 LYRM2 CDKN2B EAF1 HEMK2 SOX5 PSMC6 KCNJ8 LOC400736 WEE2 ANO6 GCOM1 GYG2
GYG1 SGIP1 TCF19 BIN1 ICA1L HEPN1 STRBP PCK1 MFN2 BAK1 NHS ARHGAP25 TXNIP IGFBP3 ZNF84 TNFSF13B ENSA NXPE3 TMEM123 DIO1 GEM GRPEL2 ERMAP SCML1 PRAMEF14
PGM2L1 SLITRK4
